Gorilla gorilla gorilla: curated Gene Ontology annotations (part 1 of 5)
Source: UniProt-GOA
Evidence codes: EXP inferred from experiment; IDA direct assay; IKR key residues; ISS sequence or structural similarity

BAX complex (cellular component, GO:0097144)
- BAX (Apoptosis regulator BAX): part of, ISS

BRCA1-BARD1 complex (cellular component, GO:0031436)
- BRCA1 (Breast cancer type 1 susceptibility protein homolog): part of, ISS

Bcl-2 family protein complex (cellular component, GO:0097136)
- BAX: part of, ISS

FAR/SIP/STRIPAK complex (cellular component, GO:0090443)
- CTTNBP2 (Cortactin-binding protein 2): part of, ISS

Golgi apparatus (cellular component, GO:0005794)
- PCSK9 (Proprotein convertase subtilisin/kexin type 9): located in, ISS
- PTGDS (Prostaglandin-H2 D-isomerase): located in, ISS
- FUT6 (4-galactosyl-N-acetylglucosaminide 3-alpha-L-fucosyltransferase FUT6): located in, ISS
- PRNP (Major prion protein): located in, ISS
- TLR2 (Toll-like receptor 2): located in, ISS

Mre11 complex (cellular component, GO:0030870)
- SP100 (Nuclear autoantigen Sp-100): colocalizes with, ISS

P-body (cellular component, GO:0000932)
- TRIM5 (Tripartite motif-containing protein 5): located in, ISS
- APOBEC3G (DNA dC->dU-editing enzyme APOBEC-3G): located in, ISS

PML body (cellular component, GO:0016605)
- SP100: located in, ISS

PRC1 complex (cellular component, GO:0035102)
- RING1 (E3 ubiquitin-protein ligase RING1): part of, ISS

PcG protein complex (cellular component, GO:0031519)
- RING1: part of, ISS

Z disc (cellular component, GO:0030018)
- NEBL (SH3 domain-containing protein): located in, ISS

actin filament (cellular component, GO:0005884)
- AIF1 (Allograft inflammatory factor 1): colocalizes with, ISS

adherens junction (cellular component, GO:0005912)
- AHI1 (Jouberin): located in, ISS

alveolar lamellar body (cellular component, GO:0097208)
- CTSH (Pro-cathepsin H): located in, ISS
- LOC101132797 (Napsin-A): located in, ISS

angiogenin-PRI complex (cellular component, GO:0032311)
- ANG (Angiogenin): part of, ISS

apical part of cell (cellular component, GO:0045177)
- DPEP1 (Dipeptidase): located in, ISS
- C5AR1 (C5a anaphylatoxin chemotactic receptor 1): located in, ISS

apical plasma membrane (cellular component, GO:0016324)
- LOC101125692 (Cytochrome P450 family 4 subfamily F member 2): located in, ISS
- CD34 (CD34 molecule): located in, ISS
- HYAL2 (Hyaluronidase): located in, ISS
- CFTR (Cystic fibrosis transmembrane conductance regulator): located in, ISS
- PTPRO (Receptor-type tyrosine-protein phosphatase O): located in, ISS

axon (cellular component, GO:0030424)
- PRSS12 (Neurotrypsin): located in, ISS
- MME (Neprilysin): located in, ISS
- MAPT (Microtubule-associated protein tau): located in, ISS

basal plasma membrane (cellular component, GO:0009925)
- CD34: located in, ISS

basement membrane (cellular component, GO:0005604)
- ANG: located in, ISS

basolateral plasma membrane (cellular component, GO:0016323)
- RHBG (Ammonium transporter Rh type B): located in, ISS
- G3R3M8 (Modulator of VRAC current 1): located in, ISS
- CHRM3 (Muscarinic acetylcholine receptor M3): located in, ISS
- C5AR1: located in, ISS

bicellular tight junction (cellular component, GO:0005923)
- MAGI2 (Membrane-associated guanylate kinase, WW and PDZ domain-containing protein 2): located in, ISS
- ACTN1 (F-actin cross-linking protein): located in, ISS

blood microparticle (cellular component, GO:0072562)
- TGFB1 (Transforming growth factor beta): located in, ISS

brush border (cellular component, GO:0005903)
- MME: located in, ISS

calcineurin complex (cellular component, GO:0005955)
- PPP3CB (Serine/threonine-protein phosphatase): part of, ISS

caveola (cellular component, GO:0005901)
- CAV2 (Caveolin-2): located in, ISS PMID:15703204
- G3R3M8: located in, ISS
- CAV1 (Caveolin-1): located in, ISS

cell body (cellular component, GO:0044297)
- LOC101150071 (Actin alpha cardiac muscle 1): located in, ISS (part of mesenchymal stem cell)
- ACTG2 (Actin gamma 2, smooth muscle): located in, ISS (part of mesenchymal stem cell)
- ACTA2 (Actin alpha 2, smooth muscle): located in, ISS (part of mesenchymal stem cell)

cell leading edge (cellular component, GO:0031252)
- ACTN1: located in, ISS

cell surface (cellular component, GO:0009986)
- CFB (Complement factor B): located in, ISS
- G3QPM5 (CD24 molecule): located in, ISS
- F3 (Tissue factor): located in, ISS
- PCSK9: located in, ISS
- C2 (Complement C2): located in, ISS
- SULF1 (Extracellular sulfatase): located in, ISS
- TGFB1: located in, ISS
- MBL2 (Mannose-binding protein C): located in, ISS
- VEGFA (Vascular permeability factor): located in, ISS
- BMP2 (Bone morphogenetic protein 2): located in, ISS

cell-cell contact zone (cellular component, GO:0044291)
- FLCN (Folliculin): colocalizes with, ISS
- PKP4 (Plakophilin 4): colocalizes with, ISS

cell-cell junction (cellular component, GO:0005911)
- AHI1: located in, ISS
- PKP4: located in, ISS

centriole (cellular component, GO:0005814)
- CCHCR1 (Coiled-coil alpha-helical rod protein 1): located in, ISS
- AHI1: located in, ISS

centrosome (cellular component, GO:0005813)
- AHI1: located in, ISS

chromatin (cellular component, GO:0000785)
- HMGB2 (High mobility group protein B2): located in, ISS
- POU5F1 (POU domain protein): located in, ISS

chromosome (cellular component, GO:0005694)
- BRCA1: located in, ISS
- TNP2 (Nuclear transition protein 2): located in, ISS
- PRM2 (Protamine-2): located in, ISS

ciliary basal body (cellular component, GO:0036064)
- AHI1: located in, ISS

cilium (cellular component, GO:0005929)
- AHI1: located in, ISS

cis-Golgi network (cellular component, GO:0005801)
- GOLGA2 (Golgin subfamily A conserved domain-containing protein): located in, ISS
- ANGEL1 (RNA 2',3'-cyclic phosphatase ANGEL1): located in, ISS

classical-complement-pathway C3/C5 convertase complex (cellular component, GO:0005601)
- C2: part of, ISS

clathrin-coated vesicle (cellular component, GO:0030136)
- G3R3M8: NOT located in, ISS

connexin complex (cellular component, GO:0005922)
- GJB2 (Gap junction beta-2 protein): part of, ISS

cytoplasm (cellular component, GO:0005737)
- MYD88 (Myeloid differentiation primary response protein MyD88): located in, ISS
- LOC101125692: located in, ISS
- NDUFA13 (NADH dehydrogenase [ubiquinone] 1 alpha subcomplex subunit 13): located in, ISS
- CLEC3B (C-type lectin domain-containing protein): located in, ISS
- CHI3L1 (Chitinase-3-like protein 1): located in, ISS
- FNIP2 (UDENN FNIP1/2-type domain-containing protein): located in, ISS
- LOC101150071: located in, ISS (part of mesenchymal stem cell)
- FLCN: located in, ISS
- PCSK9: located in, ISS
- EIF2S1 (Eukaryotic translation initiation factor 2 subunit 1): located in, ISS
- FNIP1 (UDENN FNIP1/2-type domain-containing protein): located in, ISS
- TFE3 (BHLH domain-containing protein): located in, ISS
- APEX1 (DNA repair nuclease/redox regulator APEX1): located in, ISS
- ARHGEF15 (DH domain-containing protein): located in, ISS
- CCL3 (C-C motif chemokine): located in, ISS
- SP100: located in, ISS
- AIF1: located in, ISS
- PPIA (Peptidyl-prolyl cis-trans isomerase A): located in, ISS
- BRCA1: located in, ISS
- CA1 (Carbonic anhydrase 1): located in, ISS
- CD34: located in, ISS
- TGFB1: located in, ISS
- TRIM5: located in, ISS
- MAGI2: located in, ISS
- HMGB2: located in, ISS
- GPLD1 (Phosphatidylinositol-glycan-specific phospholipase D): located in, ISS
- APOBEC3C (DNA dC->dU-editing enzyme APOBEC-3C): located in, ISS
- DNAAF4 (Dynein axonemal assembly factor 4): located in, ISS
- BGLAP (Osteocalcin): located in, ISS
- ACTG2: located in, ISS (part of mesenchymal stem cell)
- STAT1 (Signal transducer and activator of transcription): located in, ISS
- G3R3M8: located in, ISS
- CAV1: located in, ISS
- CRIP1 (LIM zinc-binding domain-containing protein): located in, ISS
- VEGFA: located in, ISS
- APOBEC3G: located in, ISS
- HTATIP2 (Protein HTATIP2): located in, ISS
- G3QW36 (Ig-like domain-containing protein): located in, ISS
- PKP4: located in, ISS
- EIF4G1 (Eukaryotic translation initiation factor 4 gamma 1): located in, ISS
- MME: located in, ISS
- MTMR1 (phosphatidylinositol-3,5-bisphosphate 3-phosphatase): located in, ISS
- SNCA (Alpha-synuclein): located in, ISS
- SRY (Sex-determining region Y protein): located in, ISS
- AKR1C3 (NADP-dependent oxidoreductase domain-containing protein): located in, ISS
- ACTA2: located in, ISS (part of mesenchymal stem cell)
- MAPT: located in, ISS

cytoplasmic ribonucleoprotein granule (cellular component, GO:0036464)
- TRIM5: located in, ISS

cytoplasmic side of plasma membrane (cellular component, GO:0009898)
- PKP4: located in, ISS

cytoplasmic vesicle (cellular component, GO:0031410)
- HYAL1 (Hyaluronidase): located in, ISS
- HYAL2: located in, ISS
- G3R3M8: located in, ISS
- C5AR1: located in, ISS

cytoskeleton (cellular component, GO:0005856)
- ACTB (Actin beta): located in, ISS
- ACTG1 (Actin gamma 1): located in, ISS
- PKP4: located in, ISS

cytosol (cellular component, GO:0005829)
- PPM1F (Protein phosphatase 1F): located in, ISS
- CTSH: located in, ISS
- CCL3: located in, ISS
- AIF1: located in, ISS
- PPIA: located in, ISS
- HYAL2: located in, ISS
- ANGEL1: located in, ISS
- BAX: located in, ISS
- EIF4EBP1 (Uncharacterized protein): located in, ISS
- SNCA: located in, ISS
- CYCS (Cytochrome c): located in, ISS
- RIPK3 (Receptor-interacting serine/threonine-protein kinase 3): located in, ISS

cytosolic ribosome (cellular component, GO:0022626)
- APOD (Apolipoprotein D): located in, ISS

dendrite (cellular component, GO:0030425)
- ARHGEF15: located in, ISS
- CRIPT (Cysteine-rich PDZ-binding protein): located in, ISS
- APOD: located in, ISS
- MME: located in, ISS
- MAPT: located in, ISS

dendritic shaft (cellular component, GO:0043198)
- CRIPT: located in, ISS

dendritic spine (cellular component, GO:0043197)
- CTTNBP2: located in, ISS
- CRIPT: located in, ISS
- PTPRO: located in, ISS

dense body (cellular component, GO:0097433)
- ACTB: located in, ISS
- ACTN1: located in, ISS
- ACTG1: located in, ISS

desmosome (cellular component, GO:0030057)
- PKP4: located in, ISS

dynein axonemal particle (cellular component, GO:0120293)
- DNAAF4: located in, ISS

early endosome (cellular component, GO:0005769)
- TLR4 (Toll-like receptor 4): located in, ISS
- PCSK9: located in, ISS
- G3R3M8: located in, ISS
- CFTR: located in, ISS

early endosome membrane (cellular component, GO:0031901)
- CFTR: located in, ISS

endocytic vesicle (cellular component, GO:0030139)
- HYAL2: located in, ISS

endoplasmic reticulum (cellular component, GO:0005783)
- CHI3L1: located in, ISS
- PCSK9: located in, ISS
- SULF1: located in, ISS
- G3R3M8: located in, ISS
- ANGEL1: located in, ISS

endoplasmic reticulum membrane (cellular component, GO:0005789)
- TYRO3 (Tyrosine-protein kinase receptor TYRO3): located in, ISS
- BAX: located in, ISS
- TAP1 (Antigen peptide transporter 1): located in, ISS
- CHRM3: located in, ISS
- CFTR: located in, ISS
- CANX (Calnexin): located in, ISS

endosome (cellular component, GO:0005768)
- G3R3M8: located in, ISS
- CAV1: located in, ISS

endosome lumen (cellular component, GO:0031904)
- NGF (Beta-nerve growth factor): located in, ISS

external side of plasma membrane (cellular component, GO:0009897)
- CCR5 (C-C chemokine receptor type 5): located in, ISS
- CD34: located in, ISS
- G3QW36: located in, ISS

extracellular exosome (cellular component, GO:0070062)
- APOE (Apolipoprotein E): located in, ISS

extracellular matrix (cellular component, GO:0031012)
- TGFB3 (Transforming growth factor beta): located in, ISS
- F3: located in, ISS
- GPLD1: located in, ISS
- APOE: located in, ISS
- TGFB2 (Transforming growth factor beta): located in, ISS

extracellular region (cellular component, GO:0005576)
- ADGRG1 (Adhesion G protein-coupled receptor G1): located in, ISS
- CFB: located in, ISS
- CTSH: located in, ISS
- LOC101132797: located in, ISS
- ASIP (Agouti-signaling protein): located in, ISS
- CLEC3B: located in, ISS
- CHI3L1: located in, ISS
- HYAL1: located in, ISS
- F3: located in, ISS
- RNASE6 (Ribonuclease K6): located in, ISS
- C2: located in, ISS
- SULF1: located in, ISS
- DEFB126 (Beta-defensin 126): located in, ISS
- CCL3: located in, ISS
- DEFB1 (Beta-defensin 1): located in, ISS
- ANG: located in, ISS
- NGF: located in, ISS
- PPIA: located in, ISS
- CAMP (Cathelicidin antimicrobial peptide): located in, ISS
- TGFB1: located in, ISS
- HMGB2: located in, ISS
- APOD: located in, ISS
- GPLD1: located in, ISS
- IGFBP2 (Insulin-like growth factor-binding protein 2): located in, ISS
- PTGDS: located in, ISS
- MSTN (Growth/differentiation factor 8): located in, ISS
- ACP3 (acid phosphatase): located in, ISS (part of cerebrospinal fluid; part of blood serum; part of seminal fluid)
- APOC1A (Apolipoprotein C-I, acidic form): located in, ISS
- CKM (Creatine kinase M-type): located in, ISS
- BGLAP: located in, EXP PMID:15753298
- FUT6: located in, ISS
- MBL2: located in, ISS
- VEGFA: located in, ISS
- FSHB (Follitropin subunit beta): located in, ISS
- DEFB106A (Beta-defensin 106A): located in, ISS
- AGT (Angiotensinogen): located in, ISS
- APOE: located in, ISS
- TGFB2: located in, ISS
- WNT2 (Protein Wnt-2): located in, ISS
- LEP (Leptin): located in, ISS
- WNT7A (Protein Wnt-7a): located in, ISS
- DEFB118 (Defensin beta 118): located in, ISS
- SNCA: located in, ISS

extracellular vesicle (cellular component, GO:1903561)
- APOE: located in, ISS

filopodium (cellular component, GO:0030175)
- LOC101150071: located in, ISS (part of mesenchymal stem cell)
- ACTG2: located in, ISS (part of mesenchymal stem cell)
- ACTA2: located in, ISS (part of mesenchymal stem cell)

focal adhesion (cellular component, GO:0005925)
- ACTB: located in, ISS
- GSN (Gelsolin): colocalizes with, ISS
- ACTN1: located in, ISS
- ACTG1: located in, ISS

follicle-stimulating hormone complex (cellular component, GO:0016914)
- FSHB: part of, ISS

glial limiting end-foot (cellular component, GO:0097451)
- ADGRG1: located in, ISS

glomerular endothelium fenestra (cellular component, GO:0036053)
- CD34: part of, ISS

granular component (cellular component, GO:0001652)
- CLEC3B: located in, ISS

growth cone (cellular component, GO:0030426)
- MAPT: located in, ISS

high-density lipoprotein particle (cellular component, GO:0034364)
- APOE: part of, ISS

hyaluranon cable (cellular component, GO:0036117)
- HYAL1: located in, ISS

inner dense plaque of desmosome (cellular component, GO:0090637)
- ACTN1: located in, ISS

intercellular bridge (cellular component, GO:0045171)
- CD34: located in, ISS

intermediate-density lipoprotein particle (cellular component, GO:0034363)
- APOE: part of, ISS

intracellular membrane-bounded organelle (cellular component, GO:0043231)
- LOC101125692: located in, ISS

lamellipodium (cellular component, GO:0030027)
- LOC101150071: located in, ISS (part of mesenchymal stem cell)
- AIF1: located in, ISS
- ACTN1: located in, ISS
- ACTG2: located in, ISS (part of mesenchymal stem cell)
- ACTA2: located in, ISS (part of mesenchymal stem cell)

late endosome (cellular component, GO:0005770)
- PCSK9: located in, ISS

lateral plasma membrane (cellular component, GO:0016328)
- ACTN1: located in, ISS
- PTPRO: located in, ISS

lipopolysaccharide receptor complex (cellular component, GO:0046696)
- TLR4: part of, ISS

low-density lipoprotein particle (cellular component, GO:0034362)
- APOE: part of, ISS

lysosome (cellular component, GO:0005764)
- CTSH: located in, ISS
- LOC101132797: located in, ISS
- HYAL1: located in, ISS
- PCSK9: located in, ISS
- RNASE6: located in, ISS
- CD34: located in, ISS
- HYAL2: located in, ISS
- G3R3M8: located in, ISS

melanosome (cellular component, GO:0042470)
- TYR (Tyrosinase): located in, ISS

melanosome membrane (cellular component, GO:0033162)
- TYR: located in, ISS

membrane (cellular component, GO:0016020)
- G3QPM5: located in, ISS
- DEFB1: located in, ISS
- GNAT1 (G protein subunit alpha transducin 1): located in, ISS (part of pinealocyte; part of pineal body)
- G3R3M8: located in, ISS
- DEFB106A: located in, ISS
- FMO2 (Dimethylaniline monooxygenase [N-oxide-forming] 2): located in, ISS
- TLR2: located in, ISS
- RPE65 (Retinoid isomerohydrolase): located in, ISS
- CFTR: located in, ISS
- SNCA: located in, ISS
- TGFBR1 (TGF-beta receptor type-1): located in, ISS

membrane raft (cellular component, GO:0045121)
- ADGRG1: located in, ISS
- G3QPM5: located in, ISS
- SULF1: located in, ISS
- HYAL2: located in, ISS
- PRNP: colocalizes with, ISS
- G3R3M8: located in, ISS
- CAV1: located in, ISS
- CD209 (CD209 antigen): located in, ISS
- TLR2: located in, ISS

microvesicle (cellular component, GO:1990742)
- DEFB1: located in, ISS

microvillus (cellular component, GO:0005902)
- HYAL2: located in, ISS
- ICAM2 (Intercellular adhesion molecule 2): located in, ISS

midbody (cellular component, GO:0030496)
- FLCN: colocalizes with, ISS
- PKP4: colocalizes with, ISS

mitochondrial inner membrane (cellular component, GO:0005743)
- NDUFA2 (NADH dehydrogenase [ubiquinone] 1 alpha subcomplex subunit 2): located in, ISS
- NDUFA12 (NADH dehydrogenase [ubiquinone] 1 alpha subcomplex subunit 12): located in, ISS
- NDUFB5 (NADH dehydrogenase [ubiquinone] 1 beta subcomplex subunit 5, mitochondrial): located in, ISS
- NDUFA13: located in, ISS
- MT-ND6 (NADH-ubiquinone oxidoreductase chain 6): located in, ISS
- MT-ND5 (NADH-ubiquinone oxidoreductase chain 5): located in, ISS
- NDUFB11 (NADH dehydrogenase [ubiquinone] 1 beta subcomplex subunit 11, mitochondrial): located in, ISS
- NDUFB2 (NADH dehydrogenase [ubiquinone] 1 beta subcomplex subunit 2, mitochondrial): located in, ISS
- MT-ND1 (NADH-ubiquinone oxidoreductase chain 1): located in, ISS
- NDUFS2 (NADH dehydrogenase [ubiquinone] iron-sulfur protein 2, mitochondrial): located in, ISS
- NDUFB1 (NADH dehydrogenase [ubiquinone] 1 beta subcomplex subunit 1): located in, ISS
- NDUFS7 (NADH dehydrogenase [ubiquinone] iron-sulfur protein 7, mitochondrial): located in, ISS
- NDUFB9 (NADH dehydrogenase [ubiquinone] 1 beta subcomplex subunit 9): located in, ISS
- NDUFA6 (NADH dehydrogenase [ubiquinone] 1 alpha subcomplex subunit 6): located in, ISS
- COX7C (Cytochrome c oxidase subunit 7C, mitochondrial): located in, ISS
- MT-ND4L (NADH-ubiquinone oxidoreductase chain 4L): located in, ISS
- MT-CYB (Cytochrome b): located in, ISS
- NDUFS1 (NADH-ubiquinone oxidoreductase 75 kDa subunit, mitochondrial): located in, ISS
- COX4I1 (Cytochrome c oxidase subunit 4 isoform 1, mitochondrial): located in, ISS
- NDUFS6 (NADH dehydrogenase [ubiquinone] iron-sulfur protein 6, mitochondrial): located in, ISS
- NDUFB8 (NADH dehydrogenase [ubiquinone] 1 beta subcomplex subunit 8, mitochondrial): located in, ISS
- NDUFS8 (NADH dehydrogenase [ubiquinone] iron-sulfur protein 8, mitochondrial): located in, ISS
- NDUFA5 (NADH dehydrogenase [ubiquinone] 1 alpha subcomplex subunit 5): located in, ISS
- NDUFB10 (NADH dehydrogenase [ubiquinone] 1 beta subcomplex subunit 10): located in, ISS
- MT-CO2 (Cytochrome c oxidase subunit 2): located in, ISS
- NDUFA11 (NADH dehydrogenase [ubiquinone] 1 alpha subcomplex subunit 11): located in, ISS
- NDUFV1 (NADH dehydrogenase [ubiquinone] flavoprotein 1, mitochondrial): located in, ISS
- NDUFC1 (NADH dehydrogenase [ubiquinone] 1 subunit C1, mitochondrial): located in, ISS
- NDUFA1 (NADH dehydrogenase [ubiquinone] 1 alpha subcomplex subunit 1): located in, ISS
- NDUFA3 (NADH dehydrogenase [ubiquinone] 1 alpha subcomplex subunit 3): located in, ISS
- COX5A (Cytochrome c oxidase subunit 5A, mitochondrial): located in, ISS
- MT-ND4 (NADH-ubiquinone oxidoreductase chain 4): located in, ISS
- NDUFS5 (NADH dehydrogenase [ubiquinone] iron-sulfur protein 5): located in, ISS
- NDUFB4 (NADH dehydrogenase [ubiquinone] 1 beta subcomplex subunit 4): located in, ISS
- NDUFV3 (NADH dehydrogenase [ubiquinone] flavoprotein 3, mitochondrial): located in, ISS
- MT-ND2 (NADH-ubiquinone oxidoreductase chain 2): located in, ISS
- MT-ND3 (NADH-ubiquinone oxidoreductase chain 3): located in, ISS
- NDUFA8 (NADH dehydrogenase [ubiquinone] 1 alpha subcomplex subunit 8): located in, ISS
- COX8A (Cytochrome c oxidase subunit 8A, mitochondrial): located in, ISS
- NDUFB6 (NADH dehydrogenase [ubiquinone] 1 beta subcomplex subunit 6): located in, ISS
- MT-CO3 (Cytochrome c oxidase subunit 3): located in, ISS
- COXFA4 (Cytochrome c oxidase subunit FA4): located in, ISS
- NDUFS4 (NADH dehydrogenase [ubiquinone] iron-sulfur protein 4, mitochondrial): located in, ISS
- NDUFS3 (NADH dehydrogenase [ubiquinone] iron-sulfur protein 3, mitochondrial): located in, ISS
- NDUFV2 (NADH dehydrogenase [ubiquinone] flavoprotein 2, mitochondrial): located in, ISS
- NDUFC2 (NADH dehydrogenase [ubiquinone] 1 subunit C2): located in, ISS
- NDUFB3 (NADH dehydrogenase [ubiquinone] 1 beta subcomplex subunit 3): located in, ISS
- NDUFA7 (NADH dehydrogenase [ubiquinone] 1 alpha subcomplex subunit 7): located in, ISS
- NDUFB7 (NADH dehydrogenase [ubiquinone] 1 beta subcomplex subunit 7): located in, ISS

mitochondrial intermembrane space (cellular component, GO:0005758)
- NDUFS1: located in, ISS
- NDUFS5: located in, ISS
- NDUFA8: located in, ISS
- NDUFB7: located in, ISS

mitochondrial matrix (cellular component, GO:0005759)
- NDUFA9 (NADH dehydrogenase [ubiquinone] 1 alpha subcomplex subunit 9, mitochondrial): located in, ISS
- NDUFA10 (NADH dehydrogenase [ubiquinone] 1 alpha subcomplex subunit 10, mitochondrial): located in, ISS
- NDUFAF1 (Complex I intermediate-associated protein 30, mitochondrial): located in, ISS

mitochondrial membrane (cellular component, GO:0031966)
- NDUFA13: located in, ISS
- NDUFS3: located in, ISS

mitochondrial nucleoid (cellular component, GO:0042645)
- ELAC2 (Zinc phosphodiesterase ELAC protein 2): located in, ISS

mitochondrial outer membrane (cellular component, GO:0005741)
- UBB (Polyubiquitin-B): located in, ISS

mitochondrial permeability transition pore complex (cellular component, GO:0005757)
- BAX: part of, ISS

mitochondrion (cellular component, GO:0005739)
- NDUFA13: located in, ISS
- NDUFS2: located in, ISS
- APEX1: located in, ISS
- TAFAZZIN (Tafazzin): located in, ISS
- NDUFAB1 (Acyl carrier protein, mitochondrial): located in, ISS
- NDUFS1: located in, ISS
- NDUFS8: located in, ISS
- ELAC2: located in, ISS
- BAX: located in, ISS
- NDUFS5: located in, ISS
- NDUFAF1: located in, ISS
- NDUFA8: located in, ISS

mitotic spindle (cellular component, GO:0072686)
- PKP4: located in, ISS

multivesicular body, internal vesicle (cellular component, GO:0097487)
- APOE: located in, ISS

myosin filament (cellular component, GO:0032982)
- ACTG2: located in, ISS

neuromuscular junction (cellular component, GO:0031594)
- F2R (Proteinase-activated receptor 1): located in, ISS

neuron projection terminus (cellular component, GO:0044306)
- MME: located in, ISS

neuronal cell body (cellular component, GO:0043025)
- CRIPT: located in, ISS
- APOD: located in, ISS

non-motile cilium (cellular component, GO:0097730)
- AHI1: located in, ISS

nuclear envelope (cellular component, GO:0005635)
- TYRO3: located in, ISS

nuclear membrane (cellular component, GO:0031965)
- PTGDS: located in, ISS

nuclear speck (cellular component, GO:0016607)
- APEX1: located in, ISS
- PQBP1 (Polyglutamine-binding protein 1): located in, ISS
- SRY: located in, ISS

nucleolus (cellular component, GO:0005730)
- APEX1: located in, ISS
- ANG: located in, ISS
- LOC101136093 (Histone H1.8): NOT located in, ISS
- PRKRIP1 (PRKR interacting protein 1): located in, ISS
- STAT1: located in, ISS

nucleoplasm (cellular component, GO:0005654)
- NDUFA13: located in, ISS
- APEX1: located in, ISS

nucleosome (cellular component, GO:0000786)
- TNP2: part of, ISS

nucleus (cellular component, GO:0005634)
- MYD88: located in, ISS
- NDUFA13: located in, ISS
- FLCN: located in, ISS
- PROX1 (Prospero homeobox 1): located in, ISS
- TFE3: located in, ISS
- APEX1: located in, ISS
- ANG: located in, ISS
- SP100: located in, ISS
- AIF1: located in, ISS
- PPIA: located in, ISS
- BRCA1: located in, ISS
- ACTR6 (Actin-related protein 6): located in, ISS
- TGFB1: located in, ISS
- TRIM5: located in, ISS
- ZNF16 (Zinc finger protein 16): located in, ISS
- TYRO3: located in, ISS
- MAGI2: located in, ISS
- HMGB2: located in, ISS
- PPARGC1A (Peroxisome proliferator-activated receptor gamma coactivator 1-alpha): located in, ISS
- LOC101136093: located in, ISS
- SIX1 (Homeobox protein SIX1): located in, ISS
- APOBEC3C: located in, ISS
- DNAAF4: located in, ISS
- STAT1: located in, ISS
- MEGF8 (Multiple epidermal growth factor-like domains protein 8): located in, ISS (part of fibroblast)
- ELAC2: located in, ISS
- PDE2A (Phosphodiesterase): located in, ISS
- ANGEL1: located in, ISS
- TNP2: located in, ISS
- BAX: located in, ISS
- APOBEC3G: located in, ISS
- PRM2: located in, ISS
- CFTR: located in, ISS
- SNCA: located in, ISS
- SRY: located in, ISS
- AKR1C3: located in, ISS

outer dense plaque of desmosome (cellular component, GO:0090636)
- ACTN1: located in, ISS

perinuclear region of cytoplasm (cellular component, GO:0048471)
- CAV2: located in, ISS PMID:18081315
- CD34: located in, ISS
- MAGI2: located in, ISS
- APOD: located in, ISS
- HYAL2: located in, ISS
- AANAT (Serotonin N-acetyltransferase): located in, ISS
- G3R3M8: located in, ISS
- PDE2A: located in, ISS
- ANGEL1: located in, ISS
- KCNS1 (Delayed-rectifier potassium channel regulatory subunit KCNS1): located in, ISS
- PKP4: located in, ISS

peroxisome (cellular component, GO:0005777)
- NUDT7 (Peroxisomal coenzyme A diphosphatase NUDT7): located in, ISS

phagocytic cup (cellular component, GO:0001891)
- AIF1: located in, ISS

pi-body (cellular component, GO:0071546)
- ASZ1 (Ankyrin repeat, SAM and basic leucine zipper domain-containing protein 1): located in, ISS

plasma membrane (cellular component, GO:0005886)
- CCR5: located in, ISS
- ADGRG1: located in, ISS
- ICAM1 (Intercellular adhesion molecule 1): located in, ISS
- IGF1R (Tyrosine-protein kinase receptor): located in, ISS
- ACTB: located in, ISS
- TLR4: located in, ISS
- FLCN: located in, ISS
- HTR1B (5-hydroxytryptamine receptor 1B): located in, ISS
- FPR1 (fMet-Leu-Phe receptor): located in, ISS
- CD34: located in, ISS
- MAGI2: located in, ISS
- GJB2: located in, ISS
- RHBG: located in, ISS
- F2R: located in, ISS
- CD22 (B-cell receptor CD22): located in, ISS
- ACP3: located in, ISS (part of growth cone; part of spinal cord; part of sensory neuron of dorsal root ganglion; part of pain receptor cell)
- HYAL2: located in, ISS
- ACTG1: located in, ISS
- FPR3 (N-formyl peptide receptor 3): located in, ISS
- PRNP: located in, ISS
- G3R3M8: located in, ISS
- CAV1: located in, ISS
- PRSS12: located in, ISS
- GPR34 (Probable G protein-coupled receptor 34): located in, ISS
- ICAM2: located in, ISS
- MRGPRX2 (Mas-related G protein-coupled receptor member X2): located in, ISS
- PDE2A: located in, ISS
- HTR1A (5-hydroxytryptamine receptor 1A): located in, ISS
- FASLG (Tumor necrosis factor ligand superfamily member 6): located in, ISS
- KCNS1: located in, ISS
- PKP4: located in, ISS
- MC1R (Melanocyte-stimulating hormone receptor): located in, ISS
- KCNK2 (Potassium channel domain-containing protein): located in, ISS
- FPR2 (N-formyl peptide receptor 2): located in, ISS
- HRH1 (Histamine H1 receptor): located in, ISS
- DPEP1: located in, ISS
- MME: located in, ISS
- CHRM3: located in, ISS
- CFTR: located in, ISS
- PLCG2 (1-phosphatidylinositol 4,5-bisphosphate phosphodiesterase gamma): located in, ISS
- TAS2R16 (Taste receptor type 2 member 16): located in, ISS
- PRKCA (Protein kinase C): located in, ISS
- MTMR1: located in, ISS
- PTPRO: located in, ISS
- C5AR1: located in, ISS
- MAPT: located in, ISS

plasma membrane raft (cellular component, GO:0044853)
- CAV2: located in, ISS PMID:15569306

pore complex (cellular component, GO:0046930)
- BAX: part of, ISS

postsynaptic density (cellular component, GO:0014069)
- CRIPT: located in, ISS
- MAGI2: located in, ISS

postsynaptic membrane (cellular component, GO:0045211)
- F2R: located in, ISS

protein-containing complex (cellular component, GO:0032991)
- PPM1F: part of, ISS
- PPIB (Peptidyl-prolyl cis-trans isomerase): part of, ISS
- CRTAP (Cartilage-associated protein): part of, ISS

proton-transporting ATP synthase complex (cellular component, GO:0045259)
- MT-ATP6 (ATP synthase F(0) complex subunit a): part of, ISS
- MT-ATP8 (ATP synthase F(0) complex subunit 8): part of, ISS

pseudopodium (cellular component, GO:0031143)
- F2RL1 (G-protein coupled receptors family 1 profile domain-containing protein): located in, ISS

recycling endosome (cellular component, GO:0055037)
- G3R3M8: located in, ISS

recycling endosome membrane (cellular component, GO:0055038)
- CFTR: located in, ISS
